Organism: Homo sapiens
Source: Enrichr library Azimuth 2023
Set type: marker genes of a cell type
Resource: https://azimuth.hubmapconsortium.org/

Genes (9):
ADGRL4, CEACAM1, EGFL7, EML1, FLT1, GPM6A, NOSTRIN, PLVAP, TEK

Set: Kidney-L3-Peritubular Capilary Endothelial
